# cone-rod dystrophy 24

Organism: Mus musculus
Source: Alliance of Genome Resources disease annotations
Evidence codes: IEA electronic annotation

A cone-rod dystrophy that is characterized by night blindness, defective color vision, and reduced visual acuity and that has material basis in heterozygous mutation in the UNC119 gene on chromosome 17q11.

Associated genes (1):
- Unc119 (unc-119 lipid binding chaperone): implicated via orthology, IEA based on UNC119 (Hsa)

Identifier: DOID:0081449
Synonyms: CORD24
Parent terms: is a cone-rod dystrophy; is a autosomal dominant disease
